Organism: Homo sapiens
Source: HGNC gene groups

Members (1):
- PDPK1

Gene group: 3-phosphoinositide dependent protein kinase 1 family (PDPK1)
PDPK1 is the sole member of this AGC kinase subfamily.
Identifier: HGNC group 3525
Parent terms: subgroup of AGC family kinases
